Disease: endophthalmitis
Species: Xenopus tropicalis
Database: Alliance of Genome Resources disease annotations
Description: A globe disease that is characterized by inflammation of the inside of the eye.
Identifier: DOID:4692
Synonyms: endophthalmitides; infectious endophthalmitis; ophthalmia; ophthalmias
Parent terms: is a globe disease; is a Eye Infections
Evidence codes: IEA electronic annotation

Associated genes (5):
- tnf (tumor necrosis factor): marker via orthology, IEA based on Tnf (Rno)
- LOC105946938 (interleukin-1 beta-like): marker via orthology, IEA based on Il1b (Rno)
- fas (Fas cell surface death receptor): marker via orthology, IEA based on Fas (Rno)
- il1b (interleukin 1 beta): marker via orthology, IEA based on Il1b (Rno)
- ifng (interferon gamma): marker via orthology, IEA based on Ifng (Rno)
